Organism: Homo sapiens
Source: Enrichr library PFOCR Pathways 2023
Set type: genes read from a pathway figure of a published paper
Resource: https://pfocr.wikipathways.org/

Genes (10):
APC BMP1 CTNNB1 CYP19A1 FZD4 NR5A1 SFRP4 SMAD3 SMAD4 SMAD7

Gene list: PMC6206165 F9
Study: PMC6206165
